Gene list: syringomyelia
Species: Homo sapiens
Database: Harmonizome dataset DISEASES Text-mining Gene-Disease Association Evidence Scores
Set type: disease
Association: gene-disease associations from automated text-mining of biomedical literature
Measurement: association by text-mining

Genes (48):
ARHGAP17, AQP4, HSF4, MON1A, RICTOR, NPR2, GDF3, COL6A1, CRLF1, WDHD1, ARHGEF1, GDF6, ABHD14A, STIL, AQP8, SALL1, IFIT1, CHMP2A, ASPN, USF2, NF1, EFNB1, PMM2, EDA, CHD7,
AQP5, BCS1L, ABCA1, TAC1, NMU, CST7, IDS, AMD1, FOXL2, C1QBP, PGRMC1, SERPINA7, GHR, MBP, CYGB, COL1A1, LCAT, ACHE, PRRC2A, MMD, FGFR3, FGFR2, FGFR1
